dna strand elongation involved in dna replication
Homo sapiens, Harmonizome dataset GO Biological Process Annotations 2015

The process in which a DNA strand is synthesized from template DNA during replication by the action of polymerases, which add nucleotides to the 3' end of the nascent DNA strand. (Gene Ontology, GO_0006271)

Link: http://amigo.geneontology.org/amigo/term/GO:0006271
Set type: biological process

Genes (34):
- APEX1 (apurinic/apyrimidinic endodeoxyribonuclease 1)
- CDC45 (cell division cycle 45)
- DNA2 (DNA replication helicase/nuclease 2)
- FEN1 (flap structure-specific endonuclease 1)
- GINS1 (GINS complex subunit 1)
- GINS2 (GINS complex subunit 2)
- GINS4 (GINS complex subunit 4)
- LIG1 (DNA ligase 1)
- LIG3 (DNA ligase 3)
- LIG4 (DNA ligase 4)
- MCM2 (minichromosome maintenance complex component 2)
- MCM3 (minichromosome maintenance complex component 3)
- MCM4 (minichromosome maintenance complex component 4)
- MCM5 (minichromosome maintenance complex component 5)
- MCM6 (minichromosome maintenance complex component 6)
- MCM7 (minichromosome maintenance complex component 7)
- MCM8 (minichromosome maintenance 8 homologous recombination repair factor)
- PCNA (proliferating cell nuclear antigen)
- POLA1 (DNA polymerase alpha 1, catalytic subunit)
- POLA2 (DNA polymerase alpha 2, accessory subunit)
- POLD1 (DNA polymerase delta 1, catalytic subunit)
- POLD2 (DNA polymerase delta 2, accessory subunit)
- POLD3 (DNA polymerase delta 3, accessory subunit)
- POLD4 (DNA polymerase delta 4, accessory subunit)
- PRIM1 (DNA primase subunit 1)
- PRIM2 (DNA primase subunit 2)
- RFC1 (replication factor C subunit 1)
- RFC2 (replication factor C subunit 2)
- RFC3 (replication factor C subunit 3)
- RFC4 (replication factor C subunit 4)
- RFC5 (replication factor C subunit 5)
- RPA1 (replication protein A1)
- RPA2 (replication protein A2)
- RPA3 (replication protein A3)
